Organism: Schizosaccharomyces pombe
Source: Gene Ontology annotations
Aspect: cellular component
Evidence codes: IBA biological aspect of ancestor; IDA direct assay; ISO sequence orthology

Genes annotated directly (5):
- eis1: is active in, ISO; IBA
- fhn1: is active in, IDA PMID:21900489; IBA
- pil1 (lipid binding protein Pil1): is active in, IDA PMID:21900489
- pil2: is active in, ISO
- slm1 (cytoskeletal signaling protein): is active in, ISO

Further genes annotated to more specific terms (1):
sle1

GO term: eisosome
A cell part that is composed of the eisosome membrane or MCC domain, a furrow-like plasma membrane sub-domain and associated integral transmembrane proteins, and the proteins (eisosome filaments) that form a scaffolding lattice on the cytoplasmic face. Eisosomes broadly affect overall plasma membrane organization.
Identifier: GO:0032126
Parent terms: is a cellular anatomical structure
Child terms with annotated genes: eisosome filament (3)
